Disease: retinitis pigmentosa 85
Species: Drosophila melanogaster
Database: Alliance of Genome Resources disease annotations
Description: A retinitis pigmentosa that has material basis in homozygous or compound heterozygous mutation in AHR on chromosome 7p21.1.
Identifier: DOID:0112142
Synonyms: RP85
Parent terms: is a autosomal recessive disease; is a retinitis pigmentosa
Evidence codes: IEA electronic annotation

Associated genes (1):
- ss (spineless): implicated via orthology, IEA based on AHR (Hsa)
